NCI-H2172
Homo sapiens, Harmonizome dataset Klijn et al., Nat. Biotechnol., 2015 Cell Line Gene Mutation Profiles

disease: non-small cell lung cancer (Cell Line Ontology, CLO_0008061)

Set type: cell line
Association: gene-cell line associations by mutation of gene in cell line
Measurement: single nucleotide polymorphism by microarray

Genes (449):
AAR2 AARS2 ABCA7 ABTB1 ACVR2B ADGRB2 ADGRE1 ADGRL3 AGAP3 AGFG2 AHNAK AKR1C3 ALCAM AMBRA1 ANKS6 AREL1 ARFGEF1 ARHGEF5 ARID3A ARIH1 ARLN ASB13 ASCC1 ASIC3 ATAD2B
ATG2B ATOSA ATP6V1B2 ATXN1L AVL9 BAHD1 BCHE BCL9L BDP1 BHMT BIRC6 BMPER BRCA1 BRPF1 BTBD2 BTF3L4 C3 CADM2 CANX CARD6 CCDC102A CCDC191 CCDC59 CCZ1B CDH10
CDH23 CDK5RAP2 CDK9 CEMIP2 CEP104 CEP250 CERCAM CHCHD5 CHD8 CHURC1 CHURC1-FNTB CKAP2L CLCN2 CLCN3 CNOT10 CNST COL11A1 COL18A1 COL1A2 COL3A1 COL4A5 COL5A1 COQ8B COX4I1 CPED1
CPLANE1 CPSF7 CREB3L1 CRISP3 CXXC1 CYB5R2 CYP24A1 DCAF5 DCUN1D5 DEPDC5 DHX38 DIO2 DIP2A DKKL1 DLG5 DMRTA2 DNA2 DNAJB12 DNAJC21 DOCK4 DOCK9 DST DUSP4 DYNC1H1 DYNC1LI2
ECEL1 EFL1 EID2B EIF3H ELP2 EMSY ENTREP3 EPS15 ERLIN2 EXTL3 EYA3 EZH2 FAABTP FAM114A1 FAT1 FAT4 FBLN2 FBXL17 FBXO36 FBXO46 FBXW7 FEZ2 FIS1 FLRT2 FRYL
FUCA1 FXR2 FYB1 GABBR1 GABPA GAK GAPVD1 GLIS3 GMPS GNA13 GON4L GP1BA GRK5 GSN GYG2 HAUS3 HDAC10 HEATR5A HECTD4 HEMK2 HERC2 HERC3 HGSNAT HIPK2 HIVEP2
HLX HNRNPUL2 HOMER3 HSD17B12 HSDL1 HTRA3 IBTK ICE1 IL17RA IMPACT INO80E INTS3 IPMK IRX3 IRX5 ITGB5 JADE3 JUND KATNAL2 KEAP1 KIF11 KIF18A KIF23 KIF7 KLHL17
KLHL4 KMT2C L3HYPDH LAMC3 LIMCH1 LMO4 LMOD3 LMTK2 LRBA LRIF1 LRP12 LRP1B LRP8 LRPAP1 LTBP1 LTN1 MAEA MALL MAN2C1 MAP3K5 MAP3K6 MAPK8IP3 MAST4 MDH1 MEAK7
MIA3 MICAL3 MIDEAS MKI67 MLPH MMS22L MMUT MN1 MORC3 MORN1 MROH1 MRPL46 MTPAP MTSS2 MUC16 MYH10 MYLK MYOCD NADSYN1 NAT9 NBAS NBEA NCAPD3 NCAPH2 NCK1
NCOR2 NDST1 NECTIN3 NEFM NF2 NINL NKX6-1 NOP53 NPC1 NPEPL1 NPHP3 NPR1 NPR3 NR4A2 NSUN6 NT5C2 NT5E NTN4 NUDT9 NUP37 OBSCN ODC1 P2RX4 P4HB PALS1
PAN3 PANK1 PCF11 PCGF5 PCK2 PCLO PDCD6IP PDE3A PDE4D PDHX PDSS1 PEG10 PGAP3 PHKB PHLDB3 PIGL PKN3 PLEKHA2 PLIN3 PLIN4 PML PNKP PNPLA6 POLE POSTN
PPARGC1A PPM1N PPOX PRC1 PRDM2 PRIM2 PRKD1 PRR14L PRRT1 PRX PSMA4 PSME4 PTOV1 PTPRK PURB QPCTL RAB3GAP1 RAD17 RAG1 RAI1 RANBP17 RANGAP1 RAPGEF2 RB1 RBM6
REST RHOA RIF1 RIN2 RMI1 RNF26 RNF43 RP1L1 RSRC1 RTEL1 RTTN RXYLT1 SACS SAMHD1 SARS2 SART1 SCAF11 SCNM1 SECISBP2 SEL1L SETD7 SF3A1 SH3BP1 SIK1 SIN3B
SLC27A2 SLC35B3 SLC35H1 SLC49A4 SLC4A7 SLC9B2 SLF1 SMC4 SMURF1 SMYD5 SORL1 SOX4 SPIRE1 SPP1 SPSB1 SRFBP1 SSH1 SSH3 ST7 STK4 SUN1 SUPT20H SURF2 SYCP2 SYDE1
SYNE1 SYNM TAB1 TAF1C TAF1L TANC1 TARBP1 TBC1D5 TCF20 TDRD3 TEDC1 TEK TET2 TGFBR1 THADA THSD4 TIGD5 TIMM13 TIMM23 TLR4 TMBIM4 TMEM135 TMEM151A TMEM38B TMEM63B
TMTC1 TNFRSF12A TNKS TNRC18 TOMM70 TP63 TRAF5 TRIM25 TRIM47 TRIO TSKU TTC14 TTC38 TTC39C TTLL12 TUSC3 TXNIP UBE2L6 UBE3A UBN1 UBR3 UCK2 USF3 USO1 USP40
USP51 UTP3 VIRMA VIT VLDLR VPS50 WDR11 WDR27 WDR75 WIPF1 XPO7 YES1 YLPM1 YTHDF3 ZBTB2 ZBTB39 ZBTB40 ZBTB7A ZC3H4 ZCCHC8 ZDBF2 ZFC3H1 ZFHX3 ZKSCAN3 ZNF134
ZNF146 ZNF239 ZNF260 ZNF282 ZNF333 ZNF337 ZNF341 ZNF394 ZNF397 ZNF516 ZNF544 ZNF574 ZNF582 ZNF593 ZNF619 ZNF638 ZNF654 ZNF667 ZNF687 ZNF691 ZNF782 ZNF814 ZRANB3 ZSCAN30
